Gene list: Prrx2 (mouse)
Species: Mus musculus
Database: Enrichr library TRANSFAC and JASPAR PWMs
Set type: genes with a predicted binding motif of a transcription factor near the promoter
Resource: http://jaspar.genereg.net/html/DOWNLOAD/

Genes (2203):
0610038B21Rik, 1110032F04Rik, 1110059E24Rik, 1500004A13Rik, 1700003G18Rik, 1700011L22Rik, 1700018B24Rik, 1700034J05Rik, 1700058G18RIK, 1700065D16Rik, 1700066O22Rik, 1810014F10RIK, 1810024B03Rik, 2310002L09Rik, 2310011J03Rik, 2310057J18Rik, 2700099C18Rik, 2810002D19Rik, 2810025M15Rik, 2810403D21Rik, 2810429I04Rik, 3110039M20Rik, 3300002I08Rik, 3830408C21Rik, 4921511C20Rik,
4930404I05Rik, 4930429B21Rik, 4930433N12Rik, 4930453N24Rik, 4930474N05Rik, 4930488L21Rik, 4930503H13Rik, 4930512B01Rik, 4930515G01Rik, 4930526I15Rik, 4930558K02Rik, 4930579F01Rik, 4933401B06Rik, 4933406I18Rik, 4933409G03Rik, 4933436I01Rik, 5031426D15Rik, 5430402O13Rik, 5830432E09Rik, 8430429K09Rik, 9130019P16Rik, 9130209A04Rik, 9230116N13Rik, 9430060I03Rik, A230057D06Rik,
A230073K19RIK, A530053G22Rik, A930013F10Rik, A930015D03Rik, A930018P22Rik, Aadacl4fm2, Aasdhppt, Aass, AB099516, Abca12, Abcb10, Abcb4, Abcc9, Abcf2, Abcg3, Abcg4, Abhd17b, Abhd18, Abl2, ABPA, ABPB, Abtb2, Abtb3, Acadsb, Acot10,
Acot12, Acot7, Acox1, Acp5, Acsl4, Actl6a, Acvr1b, Adam10, Adam34l, Adamts19, Adgrd1, Adgrl4, Adig, Adra2a, Adrm1, AF357355, Ago4, Ahcy, AI429214, AI747448, AI846148, Aimp1, Ak1, Akap6, Akip1,
Akr1a1, Akr1c12, Akr1c14, Akt2, Aldh1a1, Aldh1a7, Aldh2, Aldh8a1, Alms1, Alpk1, Mak, Alyref, Alyreffm5, Alyreffm6, Alyreffm7, Alyreffm8, Amelx, Amph, Amy2a5, Ankar, Ankrd29, Ankrd33, Ankrd34b, Ankrd42, Ankrd52,
Anks1b, Anks4b, Ano3, Anp32a, Anxa2, Aox1, Ap1s2, Ap3m1, Ap3s2, Apbb2, Apcdd1, Aph1c, Apoc1, Apol10a, Apol7c, Apool, Aqp12, Arap2, Arfrp1, Arhgap24, Arhgef26, Arhgef7, Arid5b, Arih1, Arl16,
Arl5a, Arl5b, Armc8, Arnt, Arpp21, Art2b, Asah2, Asb2, Asb3, Asb4, Asb5, Asb6, Asf1a, Asic4, Asph, Aspm, Aspn, Ate1, Atg12, Atm, Atosb, Atp11b, Atp1a4, Atp5f1c, Atp5mj,
Atp6v0a2, Atp6v1d, Atrnl1, Atxn7l3b, AU022252, Aurka, AW551984, Awat2, Axdnd1, AY512915, B3galt1, B3galt2, B3galt4, B930059L03Rik, Bach2, Bag5, Bag6, BB019430, Bbs9, BC017643, BC021891, BC024386, BC026590, BC028528, BC032203,
BC051142, BC051628, BC053393, BC055111, BC056474, BC060267, BC061212, BC088983, BC100530, Bche, Bcl2l10, Bco1, Bet1, Bglap, Bgn, Bloc1s3, Bnip2, Bnipl, Bpgm, Bpi, Bpifa3, Bpnt1, Brca2, Brcc3dc, Brd7,
Brd8dc, Brpf3, Brs3, Brwd3, Btg1, Btg1c, Btn1a1, Btnl9, C1ql2, C1ra, C1rl, C2cd5, C4a, C4bp-ps1, C87436, C87499, C920009B18Rik, C9orf72, Ca10, Ca2, Ca3, Cables1, Hpca, Cacna2d2, Cacng1,
Cacng6, Cadm3, Cadps, Calcr, Calhm4, Calu, Caly, Camkmt, Canx, Capn7, Capns2, Capza2, Card11, Carnmt1, Cars1, Casp2, Cbln1os, Cbln2, Cbr4, Ccdc127, Ccdc148, Ccdc15, Ccdc160, Ccdc181, Ccdc32,
Ccdc50, Ccdc71l, Ccdc85c, Ccdc92, Ccdc92b, Ccer1, Cchcr1, Cckar, Ccl11, Ccl21a, Ccl27a, Ccl28, Ccn2, Ccna1, Ccna2, Ccne2, Ccnt1, Ccny, Ccr3, Cct2, Cct8, Cd109, Cd160, Cd1d2, Cd209a,
Cd209d, Cd300a, Cd300ld, Cd59b, Cd6, Cd68, Cdadc1, Cdc37, Cdc37l1, Cdc42bpg, Cdcp2, Cdh20, Cdh6, Cdhr4, Cdhr5, Cdk10, Cdk8, Cdsn, Ceacam18, Cebpb, Cel, Celf6, Cenpm, Cenps, Cep250,
Cep290, Cep57, Cert1, Ces1c, Ces1e, Cetn2, Cetn3, Cfap300, Cfap47, Cfap58, Cfap69, Cfh, Chd4, Chl1, Chmp1b2, Chp1, Chrm2, Chrna10, Chrna3, Chrnb1, Chst3, Chsy3, Ciapin1, Cilk1, Cimap1c,
Cinp, Clcc1, Clcn4, Cldn1, Cldn10, Cldn12, Cldn17, Cldn34b1, Cldn34b2, Clec16a, Clec1a, Clec4e, Clec4n, Clxn, Cma1, Cmc2, Cnih3, Cnksr2, Cnot1, Cnot9, Cnr2, Cnst, Cntf, Coa6, Col11a1,
Col14a1, Col6a6, Commd10, Commd9, Cop1, Coprs, Coq5, Coq8b, Corin, Cpa5, Cpa6, Cpm, Cpt1a, Cpxcr1, Cr1l, Crabp1, Crk, Crtap, Cryba1, Crygc, Cs, Csn1s2b, Csn3, Csrnp1, Cst3,
Ctdspl2, Ctnna2, Ctnnb1, Ctps2, Ctxn2, Cubn, Cul5, Cux1, Cwc27, Cwf19l1, Cxcl10, Cxcl11, Cxcr4, Cxcr5, Cyb5r4, Cybb, Cyct, Cylc2, Cyp2b23, Cyp2b9, Cyp2c29, Cyp2c50, Cyp2c65, Cyp2c69, Cyp3a16,
Cypt1, Cypt2, Cypt3, CYPT7, CYPT8, Cyth3, D3Ertd751e, D430020J02Rik, D7Ertd443e, Daam1, Dab2, Dach1, Dcaf17, Dcdc2c, Dclk1, Dcstamp, Dcun1d4, Dcx, Ddhd1, Ddi1, Ddx18, Ddx39a, Ddx50, Def6, Defa-ps1,
Defa17, Cr2, Defa23, Defa24, Defa3, Defa31, Defb25, Defb37, Defb43, Defb44-ps, Dek, Dennd1a, Dennd4a, Dennd5a, Depdc7, Desi2, Dguok, Dhdh, Dhrs9, Dhx40, Dhx57, Dlgap1, Dlgap3, Dap3, Dlgap4, Dlk1,
Dll1, Dmtf1l, Dmxl1, Dnaaf10, Dnaaf6, Dnaaf9, Dnm3, Dnmbp, Dnpep, Dok6, Dolpp1, Dop1b, Dpf3, Dpm1, Dsg1c, Dstn, Dtd2, Dthd1, Dtnb, Duoxa2, Dusp15, Dync1i1, Dync2h1, Dyrk1a, E130308A19Rik,
E230025N22Rik, E330012B07Rik, E330020D12Rik, Eaf2, Ech1, Edaradd, Edem2, Edn3, Ednrb, Eef1b2, Efcab11, Efcab5, Efcab7, Efna3, Efnb1, Efr3a, Egln1, Ei24, Eif2b4, Eif3b, Eif5a, Elapor2, Elavl1, Elavl2, Elavl3,
Elavl4, Ell3, Elovl3, Elovl5, Elp1, Enam, Enkur, Entpd5, Entrep2, Eny2, Epha3, Ephb6, Epop, Eps8, Epyc, Ercc3, Erlin2, Ermap, Erp44, Erv3, Esp4, Esrp1, Etnppl, Evi2b, Exosc4,
F930017D23Rik, Faah, Fabp2, Fadd, Fads1, Faim2, Fam117b, Fam170a, Fam209, Fam234b, Fam241a, Fam3a, Fam98a, Fam98b, Fanca, Fancb, Fancd2, Fancg, Fap, Faxc, Fbrsl1, Fbxo15, Fbxo30, Fbxo32, Fbxo39,
Fbxo5, Fcer1g, Fcer2a, Fcgr3, Fcrl6, Fer, Fetub, Ffar2, Fgd4, Fgf10, Fgf12, Fgfbp3, Fgfrl1, Filip1l, Fkbp9, Fkbpl, Flg2, Flnb, Flrt3, Fmnl1, Fmr1, Foxd1, Foxj3, Foxp1, Foxp4,
Foxr2, Fpgt, Frmd6, Frrs1, Frzb, Fsd2, Fut8, Fyco1, G0s2, G3bp2, Gabarapl1, Gabra5, Gabrb1, Gabrg1, Gabrq, Gad1, Gadl1, Galnt10, Galnt13, Galnt14, Galnt4, Garin3, Garin4, Gart, Gas2,
Gast, Gbp8, Gbx1, Gcsh, Gdi1, Gfpt1, Gfra4, Ghitm, Ghr, Gja6, Gjd2, Gjd4, Gje1, Glb1l3, Glg1, Glmp, Glra1, Glrb, Gm10052, Cycs, Gm10400, Gm10638, Gm12253, Gm12830, Gm13040,
Gm13057, Gm14725, Gm15085, Gm15107, Gm15127, Gm15645, Gm1943, Gm2a, Gm3086, Gm3852, Gm4489, Gm4567, Gm4736, Gm4847, Gm4987, Gm5088, Gm5124, Gm5127, Gm525, Gm5478, Gm5643, Gm5779, Gm5797, Gm5916, Gm5938,
Gm6654, Gm6812, Gm773, Gm833, Gm9758, Gm9871, Gmpr2, Gnas, Gnat3, Golga1, Golga2, Golga7, Golm2, Golph3l, Gp5, Gpatch2, Gpd1l, Gphn, Gpm6a, Gpm6b, Gpr158, Gpr160, Gpr17, Gpr174, Gpr180,
Gpr22, Gpr25, Gpr39, Gprc6a, Gpt2, Gpx5, Grb10, Grhl1, Gria1, Gria4, Grid2ip, Grpr, Gsta5, Gstm7, Gsto2, Gstt2, Gtf3c3, Gtpbp1, Guca1a, Guca1b, Gucy1a1, Gucy1a2, Guk1, Gzmn, H1f5,
H2-D1, H2-DMb1, H2-M10.1, H2-M10.4, H2ac20, H2aj, H2bc1, H2bc21, H2bw2, H3c11, H3c7, H3c8, H4c8, Haao, Hat1, Hba-x, Hbegf, Hdac9, Hectd2os, Helq, Herpud2, Hes2, Hexd, Hey2, Heyl,
Hgd, Hic2, Hipk2, HIST1H2AP, Hjv, Hmbs, Hmg20b, Hmgn1, Hnf1a, Hnf4a, Hnrnpa1, Hnrnpf, Hnrnph2, Homez, Hook1, Hoxa6, Hoxa7, Hoxc10, Hoxc12, Hpcal4, Hps3, Hsd17b3, Hsf1, Hsp90aa1, Hspa12b,
Hspa4l, Hspa9, Hspb6, Htr5b, Htt, Hykk, Ica1, Icam1, Id4, Idh1, Ifi209, Ifi44l, Ifne, Ifrd1, Ift25, Ift56, Ift70b, Ift80, Igbp1b, Igdcc3, Igdcc4, Igf2bp3, Igfbp2, Ik, Ikbkg,
Il10, Il11ra2, Il11ra3, Il13ra2, IL1F9, Il1rn, Il36a, Il36b, Il6ra, Il9, Ilkap, Impg1, Inafm2, Ing2, Inhbb, Inpp5k, Inppl1, Rif1, Ints2, Ints7, Ip6k2, Ipmk, Iqcf3, Iqsec1, Iqub,
Irf1, Irf2, Irf2bpl, Irf5, Itfg1, Itga8, Itga9, Itih3, Izumo3, Jade1, Jade2, Jade3, Jazf1, Jmjd7, Jpx, Kat5, Kbtbd7, Kcnab2, Kcnf1, Kcnip4, Kcnj11, Kcnj9, Kcnk10, Kcnn2, Kcnn3,
Kcnq5, Kcns1, Kctd15, Kdm2b, Kdm3a, Kdm5a, Kdm6a, Khdc1b, Khdrbs2, Kidins220, Kif14, Kif15, Kif1c, Kif20b, Kifc1, Kirrel3, Sco1, Kl, Klf14, Klhl1, Klhl2, Klhl25, Klhl35, Klhl4, Klk12,
Klra14-ps, Klra22, Klra7, Klrh1, Klrk1, Kpna3, Kras, Krt10, Krt9, Krtap10-22, Krtap13, Krtap16-1, Krtap31-1, Krtap4-2, Krtap4-26, Krtap4-9, Krtap6-1, Krtap6-5, Ksr2, Lamp1, Lamp3, Lamtor2, Lamtor4, Larp6, Lce1m,
Lce3c, Lcn4, Lct, Ldhal6b, Ldlrad4, Lefty1, Letm1, Lhpp, Lif, Lim2, Limk2, Lin28b, Lin7a, Tgs1, Lingo2, Lipn, Lmbr1l, Lmo2, Lmo4, Lmod2, LOC100039574, LOC100039614, LOC100039810, LOC100040031, LOC100040786,
LOC100040911, LOC100041223, LOC100041256, LOC100041550, LOC100042428, LOC100503816, LOC100504232, LOC100504323, LOC382133, Lox, Lpar1, Lpar4, Lrig1, Lrrc15, Lrrc38, Lrrc43, Lrrc49, Lrrc51, Lrrc8d, Lrrtm1, Lsm2, Ltbp2, Ltbr, Ltf, Ltn1,
Luzp4, Ly6e, Ly6i, Lypd1, Lyplal1, Lyrm4, Lyz1, Lyzl1, Mab21l3, Macrod2, Mageb4, Mageb5, Maged2, Magee2, Magi2, Magoh, Maip1, Malat1, Man2a1, Map2k6, Map2k7, Map3k2, Map6, Mapk14, Mapre1,
Mapre2, Mark4, Mast2, Maz, Mbd2, Mcc, Mccc1os, Mcl1, Mcm8, Mcpt-ps1, Mctp2, Mcts1, Mcts2, Mdh1, Mdn1, Mecp2, Med13, Med29, Med31, Mef2c, Megf9, Meig1, Hgf, Mettl23, Mettl27,
Mettl8, Mfsd1, Mgat4c, Mgat4e, Mgmt, Mical2, Mical3, Micall1, Micu3, Mid1, Mid2, Mier1, Mif-ps6, Miga1, Milr1, Mir107, Mir125b-2, Mir127, Mir1306, Mir133a-1, Mir135b, Mir146b, Mir186, Mir1899, Mir1906-1,
Mir1906-2, Mir1907, Mir1933, MIR1937B-1, Mir1945, Mir1960, Mir200b, Mir200c, Mir207, Mir218-1, Mir219a-1, Mir29c, Mir301, Mir3074-2, Mir3075, Mir3085, Mir3110, Mir331, Mir340, Mir343, Mir344b, Mir374c, Mir380, Mir429, Mir467d,
Mir491, Mir501, Mir511, Mir574, Mir599, Mir669a-10, Mir669a-11, Mir669a-12, Mir669a-4, Mir669a-5, Mir669a-6, Mir669a-7, Mir669a-8, Mir669a-9, Mir669c, Mir669k, Mir669p-1, Mir669p-2, Mir670, Mir680-1, Mir682, Mir684-1, Mir691, Mir7-1, Mir721,
Mir743b, Mir758, Mir767, Mir875, Mir880, Mir882, Mir9-3, Mirlet7c-1, Mirlet7d, Mirlet7f-1, Mirlet7g, Mirlet7i, Mitf, Mix23, Mlana, Mlh1, Mmp11, Mmp12, Mmp8, Mn1, Mocos, Mocs3, Mogat1, Mgat2, Morc2a,
Morf4l2, Mpnd, Mreg, Mrgpra3, Mrgprb1, Mrgprb2, Mrgprb3, Mrgprb4, Mrgprd, Mrgprx1, Mrm3, Mrpl10, Mrpl16, Mrpl20, Mrpl32, Mrpl42, Mrpl9, Mrps10, Mrps27, Mrps31, Mrps6, Mrtfa, Ms4a19, Ms4a5, Msantd4,
Msi2, Msl3, Msr1, Msx1, Mtarc1, Mtarc2, Mtdh, Mtfr1, Mthfsd, Mtm1, Mtnap1, Mtrfr, Muc6, Mug1, Mybl1, Myh1, Myh11, Myh13, Myh14, Myl6, Myo3b, Myo6, Myo7b, Myocos, Myom2,
Mypop, Naalad2, Nab1, Nagk, Naglu, Naip5, Nanog, Nanos1, Nap1l3, Nap1l5, Napsa, Nat10, Nat8f5, Nat8l, Natd1, Nbdy, Nbeal2, Nbr1, Ncam2, Ndn, Ndst3, Ndufb4, Nectin3, Nedd8, Negr1,
Nek5, Nfkbiz, Ngfr, Nhlh2, Nhlrc2, Nicn1, Nkain2, Nkain3, Nkd2, Nkx2-5, Nlrc4, Nlrp12, Nlrp2, Nlrp6, Nmnat1, Nol4, Nop10, Noxred1, Npdc1, Npm1, Nptx2, Npy4r, Nr0b1, Nr1i3, Nr2f1,
Nrcam, Nrsn1, Nsdhl, Nt5dc1, Ntpcr, Nuak1, Nucb1, Nup93, Nup98, Nvl, Nxf3, Nxph2, Nxt1, Ociad2, Odf2l, ODZ1, ODZ2, ODZ3, Ogn, Oit3, Olfr100, Olfr257, Olfr900, Olig1, Omt2a,
Oosp1, Opn1mw, Oprl1, Optc, Or10a2, Or10a3, Or10aa1, Or10ag54, Or10ag56, Or10ag57, Or10ag58, Or10ak13, Or10ak7, Or10d3, Or10d4, Or10g3, Or10j2, Or10j27, Or10j3, Or10j5, Or10q12, Or10q1b, Or11g1, Or11g24, Or11l3,
Or12d15, Or13a21, Or13a22, Or13a27, Or14a257, Or14c43, Or14c45, Or14j3, Or14j6, Or14j7, Or1b1, Or1e16, Or1e23, Or1e35, Or1j20, Or1j21, Or1o3, Or1p1c, Or2a54, Or2ad1, Or2ag1, Or2ag19, Or2ag1b, Or2ak5, Or2b7,
Or2d2b, Or2g1, Or2j6, Or2k2, Or2m12, Or2t1, Or2t26, Or2t6, Or2w1, Or2y1, Or2y12, Or2y16, Or2y17, Or2y1d, Or2y1e, Or2y8, Or3a1b, Or4a67, Or4a69, Or4a79, Or4b1c, Or4c10, Or4c100, Or4c102, Or4c105,
Or4c106, Or4c10b, Or4c111, Or4c115, Or4c11b, Or4c11c, Or4c121, Or4c122, Or4c15, Or4c31, Or4c35, Or4c52, Or4f14b, Or4f4b, Or4f6, Or4f62, Or4g16, Or4k15, Or4k15b, Or4k40, Or4k44, Or4k47, Or4k50, Or4n4, Or4p22,
Or4x15, Or4x6, Or51a10, Or51aa2, Or51ab3, Or51ah3, Or51b4, Or51f23b, Or51k2, Or51q1c, Or51t4, Or52a20, Or52e19b, Or52n4, Or52p1, Or52s1b, Or52z1, Or55b10, Or56a3, Or56b35, Or5ac16, Or5ac20, Or5ac24, Or5ak24, Or5ak25,
Or5al7, Or5an9, Or5aq1, Or5aq1b, Or5au1, Or5b104, Or5b107, Or5b12, Or5b95, Or5b96, Or5be3, Or5c1, Or5d14, Or5d36, Or5d40, Or5d43, Or5g25, Or5k15, Or5k16, Or5k3, Or5l13, Or5m10, Or5m10b, Or5m12, Or5o1,
Or5p6, Or5p67, Or5p69, Or5p72, Or5p79, Or5t17, Or5t5, Or5t9, Or5w15, Or5w17, Or5w22, Or6b1, Or6c2, Or6c213, Or6c214, Or6c3, Or6c33, Or6c69b, Or6c8, Or6c88, Or6k4, Or6k6, Or6x1, Or7c74, Or7d12-ps1,
Or7e166, Or7e168, Or7g20, Or7g28, Or7g29, Or7g32, Or8b1c, Or8b37, Or8b38, Or8b3b, Or8b47, Or8b48, Or8b53, Or8b56, Or8b57, Or8c10, Or8c11, Or8d6, Or8g2, Or8g50, Or8g53, Or8j3b, Or8j3c, Or8k20, Or8k30,
Or8k31, Or8k32, Or8k36, Or8k38, Or8s16, Or9g19, Or9m1, Or9q2, Or9r3, Or9r7, Or9s13, Or9s18, Orc2, Orc3, Orc4, Osgin2, Ostn, Ott, Otud6a, Oxct2a, Oxct2b, P2ry10, Pafah2, Pam16, Pank2,
Panx2, Pappa, Papss2, Paqr5, Parm1, Parp11, Parp12, Pasd1, Pate1, Pate12, Pate2, Pate3, Pate9, Patj, Pax8, Pbk, Pbx1, Pcdha1, Pcdha11, Pcdha2, Pcdha4b, Pcdha6, Pcdha7, Pcdhac2, Pcdhb10,
Pcdhb4, Pcdhga1, Pcdhga6, Pcdhga8, Pcf11, Pcgf3, Pcnt, Pcolce2, Pcsk2, Pcsk6, Pctp, Pdc, Pdcl2, Pde6c, Pde6d, Pdgfra, Pdgfrb, Pdia3, Pdik1l, Pdlim1, Peg3os, Peli1, Pex13, Pex5, Pfkm,
Pfn4, Pgap3, Pgk2, Pgp, Phka1, Phka2, Phldb1, Phospho2, Phxr4, Phyhipl, Phykpl, Pias2, Pias4, Pif1, Pign, Pigp, Pigz, Pik3cd, Pik3cg, Pim3, Pip4p1, Pitpnb, Piwil2, Pklr, Pkm,
Pkn1, Pkp4, Pla2g4c, Plaat3, Plag1, Plcg1, Plcz1, Pld4, Plk2, Plod2, Pls3, Plxna2, Pnliprp2, Pnn, Poldip3, Polr3c, Polr3k, Pomt1, Pot1a, Pou1f1, Pou2af3, Pou4f2, Ppic, Ppil1, Ppm1g,
Ppm1k, Ppp1r12b, Ppp1r13b, Ppp1r14b, Ppp1r14bl, Ppp1r15b, Ppp1r2-ps7, Ppp1r21, Ppp2ca, Ppp2r2b, Ppp2r5c, Ppp4c, Ppp4r2, Ppp4r3c2, Pramel11, Pramel7, Prb1c, Prcp, Prdm10, Prdx6b, Prex2, Prg4, Prkag2, Prkce, Prkd1,
Pkd2, Prl2a1, Prmt3, Prok2, Prorp, Proser2, Prr23a2, Prr27, Prrx2, Prss1l, Prss21, Prss35, Prss3b, Prss3l, Prss41, Prss44, Prxl2a, Psapl1, Psma1, Psma2, Psma5-ps, Psmc3ip, Ptchd4, Tep1, Ptges3l,
Ptgr2, Ptpn23, Ptprz1, Pth, Pttg1ip, Pum2, Pvr, Pwwp3a, Pxdc1, Qki, Qprt, Qsox1, Rab11a, Rab17, Rab23, Rab28, Rab3d, Rab3ip, Rab40b, Rab5a, Rabgap1, Rabgap1l, Rabgef1, Rabggtb, Ralbp1,
Ranbp17, Rapgef4, Rasd1, Rbbp6, Rbfox1, Rbks, Rbl2, Rbm12b1, Rbm12b2, Rbm15b, Rbm39, Rbm48, Rbm4b, Rbm6, Rbmx, Rbmxl2, Rbpjl, Rcbtb1, Rce1, Reep2, Reg1, Reg3b, Rem1, Renbp, Rere,
Retnla, Rev3l, Rfx3, Rfx6, Rgs1, Rgs3, Rgs6, Rgs9, Rhbdf2, Rhox11, Rhox2b, Rhox2h, Rhox4c, Ribc2, Rims4, Rin2, Rint1, Ripk2, Rlf, Rmdn2, Rmi1, Rn4.5s, Rnase9, Rnaseh2b, Rnf150,
Rnf220, Rnf34, Rngtt, Rnh1, Rnmt, Robo2, Robo3, Rorb, Rp2, Rpl21, Rpl22l1, Rpl31, Rpl35, Rpp38, Rprl1, Rps19-ps3, Rps20, Rps4l, Rpsa, Rtcb, Rtl3, Rtl6, Rtp2, Rundc3b, Runx2,
Rusc2, Rxfp1, S100a13, S100a6, S100a8, Samd3, Samhd1, Sap30bp, Sash1, Satb1, Saxo1, Scarna3a, Scart2, Scin, Scml2, Scn3b, Scoc, Scrn1, Sdk2, Sec14l5, Sec22b, Sec31b, Sema3a, Sema6a, Senp8,
Septin10, Septin12, Septin14, Serpinb3c, Serpinb9e, Serping1, Serpini2, Setd3, Setd4, Sf3b6, Sfmbt1, Sgk3, Sgsm1, Sgsm2, Sh2d4a, Sh3bgrl2, Sh3kbp1, Sh3yl1, Shb, Shf, Shld1, Sik2, SIP1, Sirpb1b, Six1,
Ska2, Skida1, Skil, Skint8, Skor1, Slc13a1, Slc15a4, Slc16a5, Slc16a6, Slc17a3, Slc22a17, Slc22a2, Slc25a13, Gda, Slc25a21, Slc25a22, Slc25a51, Slc26a3, Slc27a5, Slc2a13, Slc2a4, Slc35h1, Slc36a4, Slc37a1, Slc39a5,
Slc39a9, Slc44a3, Slc47a1, Slc5a12, Slc5a3, Slc61a1, Slc6a15, Slc6a18, Slc7a11, Slc9a4, Slc9b1, Slfn8, Slitrk4, Smad7, Smarca5, Smarce1, Smc2, Smco3, Smim11, Smlr1, Smr2, Smtnl1, Snora16a, Snora74a, Snord116,
Snord116l1, Snord116l2, Snord38a, Snord49b, Snord55, Snord68, Snord71, Snord73a, Snrpa, Snrpb, Snta1, Snupn, Snw1, Snx7, Snx9, Socs2, Sohlh2, Son, Xdh, Sorl1, Sowahd, Sox2, Sox21, Sox4, Sox6,
Sp1, Sp110, Sp3, Spata13, Spata16, Spats2l, Speer4f1, Spin1, Spmap2, Spn-ps, Sppl2c, Sprn, Sprr1b, Sprr2h, Spsb2, Sptbn1, Mucl2, Sptlc3, Sra1, Srd5a2, Sri, Srprb, Srsf19, Sry, Ssb,
Ssc4d, Ssty1, Ssx2ip, Ssxb1, Ssxb9, St18, St6galnac4, St6galnac5, St8sia2, St8sia3, St8sia4, Stag1, Stam, Stap1, Stard10, Stard3nl, Stau1, Stfa1, Stk11, Stk26, Stk32a, Stoml1, Stox2, Strbp, Suclg2,
Sult1c1, Sult5a1, Sumo1, Supt4b, Susd3, Susd4, Susd6, Suv39h2, Sv2a, Svep1, Svs4, Sybu, Syne1, Sys1, Syt13, Syt15, Syt3, Syt6, Sytl2, Sytl4, Szt2, Taar4, Taar7e, Tacr3, Taf1c,
Taf7l2, Taf9b, Tagap, Tagln3, Taldo1, Tango6, Tas2r104, Tas2r105, Tas2r118, Tas2r129, Tas2r130, Tas2r140, Tasor, Tbc1d14, Tbc1d2b, Tbc1d32, Tbk1, Tbx21, Tbx4, Tc2n, Tcam1, Tceal6, Tceanc, Tceanc2, Tcp1,
Tcstv5a, Tctn3, Tdpoz5, Tdpoz7, Tdpoz8, Tead4, Teddm3, Tek, Tent2, Terf2, Tex54, Tfam, Tfb1m, Tfcp2, Tfec, Tfpi, Tgfbrap1, Tgtp2, Thbs3, Thg1l, Thoc1, Thoc3, Thrb, Thumpd3, Thyn1,
Tigd4, Timeless, Timm13, Timp4, Tinag, Tipin, Tjp1, Tlcd5, Tlr9, Tm9sf2, Tm9sf5, Tma16, Tma7, Tmed10, Tmem106c, Tmem109, Tmem115, Tmem126a, Tmem132c, Tmem140, Tmem144, Tmem174, Tmem184b, Tmem192, Tmem207,
Tmem213, Tmem222, Tmem223, Tmem237, Tmem247, Tmem258, Tmem40, Tmem52b, Tmem60, Tmem62, Tmem63b, Tmem92, Tmod2, Tmprss11c, Tmprss4, Tmprss9, Tmt1a2, Tnfaip1, Tnfrsf11b, Tnfrsf19, Tnfrsf26, Tnfrsf8, Tnfrsf9, Tob1, Tor1aip1,
Tox, Tpbg, Tpm2, Tpo, Traf6, Traf7, Tram1, Tram1l1, Trat1, Trdn, Trf, Trim15, Trim21, Trim44, Trim46, Trim68, Tro, Trp53bp1, Trp53inp2, Trpc4, Trpc4ap, Trpc6, Trpc7, Trpv5, Try5,
Tsix, Tsku, Tspan7, Tssk4, Ttk, Ttc21b, Ttc5, Ttc8, Ttll11, Tuba8, Twf2, Txk, Txndc12, Txnl4a, Uaca, Uba1, Ube2frt, Ube2i, Ube2l6, Ube2z, Ubqln3, Ubr3, Ubtf, Ucp2, Ugdh,
Ugt2a3, Ugt2b1, Ugt2b35, Ugt3a2, Umad1, Unc5d, Uox, Upf2, Upp1, Urm1, USP-PS, Usp17lb, Usp22, Usp39, Utp14a, Utp23, Uty, Vamp3, Vamp7, Vangl2, Vapa, Vav1, Vcam1, Vcl, Vcpkmt,
Vegfd, Veph1, Vezt, Vmn1r10, Vmn1r119, Vmn1r172, Vmn1r183, Vmn1r20, Vmn1r204, Vmn1r207, Vmn1r209, Vmn1r210, Vmn1r225, Vmn1r243, Vmn1r253, Vmn1r27, Vmn1r36, Vmn1r47, Vmn1r48, Vmn1r5, Vmn1r76, Vmn1r77, Vmn1r79, Vmn1r86, Vmn1r88,
Vmn2r101, Vmn2r102, Vmn2r103, Vmn2r47, Vmn2r53, Vmn2r74, Vmn2r87, Vmn2r9, Vmn2r91, Vmn2r92, Vmn2r97, Vmn2r98, Vmo1, Vps33b, Vrk1, Vsig10, Vsnl1, Vstm2l, Vstm5, Vta1, Vti1a, Vti1b, Vwde, Wac, Wapl,
Wasl, Wdfy4, Wdhd1, Wdr12, Wdr3, Wdr33, Wdr41, Wdr45, Wdr47, Wnk2, Wscd2, Xcr1, Xkr9, Xpr1, Xrcc4, Yes1, Yipf5, Yipf7, Yju2, Ypel5, Zar1, Zbbx, Zbtb11os1, Zc3h11d, Zcchc12,
Zdhhc7, Zfand2b, Zfhx2os, Zfp1006, Zfp1008, Zfp105, Zfp106, Zfp267, Zfp276, Zfp280d, Zfp334, Zfp35, Zfp354b, Zfp36l1, Zfp389, Zfp397, Zfp42, Zfp454, Zfp456, Zfp459, Zfp46, Zfp512, Zfp551, Zfp566, Zfp619,
Zfp629, Zfp653, Zfp658, Zfp691, Zfp738, Zfp759, Zfp781a, Zfp932, Zfp938, Zfp948, Zfp949, Zfp963, Zfy1, Zfy2, Zfyve16, Zic1, Zik1, Zkscan14, Zmym3, Zpld1, Zpld2, Zrsr2-ps1, Zscan29, Zswim4, Zwint,
Zxda, Zyx
